Organism: Drosophila melanogaster
Source: Gene Ontology annotations
Aspect: biological process
Evidence codes: IDA direct assay; IEA electronic annotation; IGI genetic interaction; IMP mutant phenotype; ISS sequence or structural similarity; TAS traceable author statement

Genes annotated directly (27):
- Pdf (Pigment-dispersing factor): involved in, IEA
- phr6-4 ((6-4)-photolyase): involved in, IEA
- trpl (transient receptor potential-like): involved in, TAS PMID:10611962; TAS PMID:12647029
- Trpgamma (Transient receptor potential cation channel gamma): involved in, TAS PMID:12647029; ISS PMID:10896160
- ninaC (neither inactivation nor afterpotential C): involved in, IMP PMID:8335687
- Rh5 (Rhodopsin 5): involved in, IDA PMID:21525293
- inaC (inactivation no afterpotential C): involved in, IMP PMID:18256265
- Vha100-1 (Vacuolar H[+] ATPase 100kD subunit 1): involved in, IMP PMID:22753898
- CG5958 (uncharacterized protein): involved in, ISS
- trp (transient receptor potential): involved in, IMP PMID:10611962; IMP PMID:1314617; IMP PMID:32434796
- cry (cryptochrome): involved in, IMP PMID:15258584; IEA
- mts (microtubule star): involved in, IGI with inaC PMID:18256265
- Rop (Ras opposite): involved in, IMP PMID:7917291
- inaF-B (inaF-B): involved in, IMP PMID:17968007; IMP PMID:32434796
- Clk (Clock): involved in, IDA PMID:27489346
- eya (eyes absent): involved in, IMP PMID:17307880
- per (period): involved in, TAS PMID:12626480
- TrpA1 (Transient receptor potential cation channel A1): involved in, IMP PMID:21068723
- cu (curled): involved in, IMP PMID:19966839
- betaTub60D (beta-Tubulin at 60D): involved in, IMP PMID:11333234
- shakB (shaking B): involved in, IMP PMID:8500183
- bdl (borderless): involved in, IMP PMID:31235647
- Ggt-1 (gamma-glutamyl transpeptidase): involved in, IMP PMID:24702462
- inaF-C (inaF-C): involved in, IGI with inaF-B PMID:32434796
- inaF-A (inaF-A): involved in, IGI with inaF-B PMID:32434796
- Camta (Calmodulin-binding transcription activator): involved in, IMP PMID:17537720
- Dyrk2 (Dual-specificity tyrosine phosphorylation-regulated kinase 2): involved in, IMP PMID:24146926

Further genes annotated to more specific terms (116):
- 14-3-3epsilon (14-3-3epsilon)
- alph (alphabet)
- ATP6AP2 (ATPase H+ transporting accessory protein 2)
- b (black)
- cac (cacophony)
- Calx (Na/Ca-exchange protein)
- Cam (Calmodulin)
- CarT (Carcinine transporter)
- cdm (cadmus)
- Cds (CDP-diacylglycerol synthase)
- Cerk (Ceramide kinase)
- CG11426 (uncharacterized protein)
- CG13088 (uncharacterized protein)
- CG17059 (uncharacterized protein)
- CG4476 (uncharacterized protein)
- CG7148 (uncharacterized protein)
- Cib2 (Calcium and integrin binding family member 2)
- Cul4 (Cullin 4)
- dco (discs overgrown)
- DCTN2-p50 (Dynactin 2, p50 subunit)
- dlg1 (discs large 1)
- Dop1R1 (Dopamine 1-like receptor 1)
- ebi (ebi)
- Ekar (Eye-enriched kainate receptor)
- Ercc1 (Ercc1)
- Fic (Fic domain-containing protein)
- Fkbp59 (FK506-binding protein 59kD)
- Galphaq (G protein alpha subunit q)
- Galphas (G protein alpha subunit s)
- Gbeta76C (G protein beta subunit 76C)
- Ggamma30A (G protein gamma subunit 30A)
- gl (glass)
- Gprk1 (G protein-coupled receptor kinase 1)
- Gr28b (Gustatory receptor 28b)
- Gycalpha99B (Guanylyl cyclase alpha-subunit at 99B)
- hay (haywire)
- hid (head involution defective)
- Ih (I[[h]] channel)
- inaD (inactivation no afterpotential D)
- inaE (inactivation no afterpotential E)
- Inx2 (Innexin 2)
- Inx3 (Innexin 3)
- Inx5 (Innexin 5)
- Inx6 (Innexin 6)
- Inx7 (Innexin 7)
- jet (jetlag)
- lap (like-AP180)
- laza (lazaro)
- M6 (M6)
- mbm (mushroom body miniature)
- mh (maternal haploid)
- mnb (minibrain)
- mrn (marionette)
- mus201 (mutagen-sensitive 201)
- nAChRalpha7 (nicotinic Acetylcholine Receptor alpha7)
- ninaB (neither inactivation nor afterpotential B)
- ninaD (neither inactivation nor afterpotential D)
- ninaE (neither inactivation nor afterpotential E)
- Nmdar1 (NMDA receptor 1)
- nonA (no on or off transient A)
- norpA (no receptor potential A)
- ogre (optic ganglion reduced)
- osk (oskar)
- p53 (p53)
- PCNA (Proliferating cell nuclear antigen)
- phr (photorepair)
- pinta (prolonged depolarization afterpotential (PDA) is not apparent)
- PIP5K59B (Phosphatidylinositol 4-phosphate 5-kinase 59B)
- PIP82 (PIP82)
- Pis (Phosphatidylinositol synthase)
- Plc21C (Phospholipase C at 21C)
- Pld (Phospholipase D)
- PolH (DNA polymerase eta)
- porin (porin)
- Pp1-87B (Protein phosphatase 1 at 87B)
- Ptth (Prothoracicotropic hormone)
- Rab6 (Rab6)
- rdgA (retinal degeneration A)
- rdgB (retinal degeneration B)
- rdgC (retinal degeneration C)
- Rh2 (Rhodopsin 2)
- Rh3 (Rhodopsin 3)
- Rh4 (Rhodopsin 4)
- Rh6 (Rhodopsin 6)
- Rh7 (Rhodopsin 7)
- rtp (retinophilin)
- santa-maria (scavenger receptor acting in neural tissue and majority of rhodopsin is absent)
- Sec15 (Secretory 15)
- Sema2a (Semaphorin 2a)
- Sh (Shaker)
- slgA (sluggish A)
- Sod3 (Superoxide dismutase 3)
- stmA (stambha A)
- stops (slow termination of phototransduction)
- svp (seven up)
- Syn (Synapsin)
- tay (tay bridge)
- Tfb1 (Transcription factor B1)
- Tfb4 (Transcription factor B4)
- Tfb5 (Transcription factor B5)
- tim (timeless)
- Timp (Tissue inhibitor of metalloproteases)
- tor (torso)
- TotA (Turandot A)
- TotB (Turandot B)
- TotC (Turandot C)
- TotE (Turandot E)
- TotF (Turandot F)
- TotZ (Turandot Z)
- Tsp42Ej (Tetraspanin 42Ej)
- Ttd14 (TRPL translocation defect 14)
- verm (vermiform)
- VGAT (Vesicular GABA Transporter)
- Xpac (Xeroderma pigmentosum group A-like)
- Xpd (Xeroderma pigmentosum D)
- zpg (zero population growth)

GO term: response to light stimulus
Any process that results in a change in state or activity of a cell or an organism (in terms of movement, secretion, enzyme production, gene expression, etc.) as a result of a light stimulus, electromagnetic radiation of wavelengths classified as infrared, visible or ultraviolet light.
Identifier: GO:0009416
Parent terms: is a response to radiation
Child terms with annotated genes: visual behavior (21); response to UV (31); detection of light stimulus (59); response to blue light (2); response to red or far red light (2); response to light intensity (5); photoperiodism (15); phototaxis (18); cellular response to light stimulus (41)
